# EGR1 (early growth response 1)

Organism: Homo sapiens
Source: ChEA3 tissue library, muscle
Content: genes co-expressed with the factor in samples of this tissue

Co-expressed genes (300):
FOS, IER2, JUN, JUNB, FOSB, SOCS3, DUSP1, JUND, ZFP36, CSRNP1, KLF6, PAX7, KLF4, DUSP2, NR4A1, VWA1, NR4A2, RHOB, KLF2, PRLR, PI15, GADD45B, CEBPD, NFKBIZ, C11orf96,
SOX10, WIPF1, RGS1, EGR3, GAS7, KIT, ZPR1, DENND2B, EFS, PROM1, BEGAIN, TACR3, BTG2, TYMP, EGR2, PLAGL1, GLI3, ZFP36L1, PPP1R15B, MIDEAS, GAS1, CACNA1H, TSHZ3, MT1JP, INS-IGF2,
GRIK3, CCN1, MCL1, BCL3, HSD11B2, SKI, PIM1, SELE, TLE3, TNFRSF18, PLA2G2F, WFDC2, NPW, SH2D2A, PSD, MAGEL2, CHRM3, SBF1P1, MYC, GLP2R, ZFP36L2, GABRQ, RFX2, GPM6B, KLF3,
RHCG, CXCR4, ZNF536, TRERF1, WASF2, IRF1, PLP1, TNC, RGS2, KCNK5, SPRY2, MMP9, CHRDL2, PDZRN4, KLK1, EPHA6, PDPN, EGFL6, HEPACAM2, ELK3, XYLT1, PPRC1, PRKCB, NET1, DLK1,
ATF3, SOWAHC, LOC102723475, CILP2, OTOF, OXER1, UBXN10, PEG10, FOSL2, ETV6, PITX1, KLK15, PRIMA1, FXYD2, MTCL2, STON1-GTF2A1L, LPP, RP11-598O12.1, SFN, TPSG1, SFPQ, BTBD3, CHL1, NOTCH1, PROK1,
GFRA1, SHANK2, CDKN1C, ACTG2, TCF3, TRA2B, MYH11, DCHS2, ERP27, SLFNL1, LHCGR, FOXI1, NID1, SEMA6A, CREB5, RIN3, BTC, CMIP, STON1, ITPKB, NTSR1, CXCL2, U2AF1, IGFL2, DTX4,
NHSL2, ATP6V0A4, BMP3, DUSP6, DEFB1, USP42, FAM117A, LRCH1, BOC, CCDC184, MTCYBP21, LIPI, CRISPLD2, AC114755.7, AC021021.1, SPRED2, FGFR4, PITPNC1, RP11-690G19.4, TCF7L2, SPATA6, NKX2-3, CDC42EP4, KCTD12, AEBP2,
OGN, ZNF302, IQCN, PDE9A, PUM2, USP12, TMTC2, SPRY4, AK3P5, NDE1, STAP1, GTF2A1L, C1QTNF2, CTB-133G6.1, KANK4, KRT14, ABL1, CDON, CLDN4, GATAD2A, SOCS2, CRTC3, C1QTNF3, MAB21L2, RP11-114M1.3,
MAPK8IP1, ZDHHC18, SPINK6, RP5-1009N12.1, SPRY1, SPIDR, HNRNPA3, COL6A6, SLC26A7, MYD88, IL4R, CAPN6, FNBP1, TSHZ1, NFIL3, SRSF4, C3orf70, CSRP1, DCAF12L1, SPRR2D, NDN, RTKN, MATN2, ERFE, SH3PXD2B,
KRT16, RBMS1, FBXO7, SMTN, KRT6B, NKD2, GNG2, KRT6C, SOX8, TACC1, RASSF3, GNAI1, ANO1, NRK, SCN7A, CNR1, ADAMTS4, MYLK, H3-3B, ARHGEF19, KRT17, WFDC1, SF3A2, CYS1, TCEAL2,
MEST, NT5DC3, TACR2, CTBP2P5, KRT16P3, KRT39, LRRC3, PCSK7, KAZN, LYPD3, DRD5P1, NKD1, SYNCRIP, PTBP1, PKP3, SON, EPB41L2, FCGR3B, SPRR1B, COL27A1, FNDC1, SKOR2, KRT16P5, POGLUT3, EEF1A1P11,
GPX7, PRRC2C, TCF12, GPR183, ZNF354B, APLNR, ARID5A, TNS1, RTN4RL2, MTND5P1, BTG1, AFAP1L2, GALNT9, MKI67, VAV3, RP11-346E8.1, BLZF2P, AGPAT4, CNIH2, CTBP2, MAFF, LINGO2, VPS37B, COL20A1, CCN3
